Fatty liver disease
Homo sapiens, miEAA, MNDR precursor

microRNAs (134):
hsa-let-7a-1, hsa-let-7a-2, hsa-let-7a-3, hsa-let-7f-1, hsa-let-7f-2, hsa-mir-1-1, hsa-mir-1-2, hsa-mir-101-1, hsa-mir-101-2, hsa-mir-103a-1, hsa-mir-103a-2, hsa-mir-103b-1, hsa-mir-103b-2, hsa-mir-105-1, hsa-mir-105-2, hsa-mir-122, hsa-mir-1233-1, hsa-mir-1233-2, hsa-mir-124-1, hsa-mir-124-2, hsa-mir-124-3, hsa-mir-125b-1, hsa-mir-125b-2, hsa-mir-128-1, hsa-mir-128-2,
hsa-mir-1285-1, hsa-mir-1285-2, hsa-mir-129-1, hsa-mir-129-2, hsa-mir-1302-1, hsa-mir-1302-2, hsa-mir-1302-3, hsa-mir-1302-4, hsa-mir-1302-5, hsa-mir-1302-6, hsa-mir-1302-7, hsa-mir-1302-8, hsa-mir-133a-1, hsa-mir-133a-2, hsa-mir-135a-1, hsa-mir-135a-2, hsa-mir-138-1, hsa-mir-138-2, hsa-mir-153-1, hsa-mir-153-2, hsa-mir-16-1, hsa-mir-16-2, hsa-mir-181a-1, hsa-mir-181a-2, hsa-mir-181b-1,
hsa-mir-181b-2, hsa-mir-194-1, hsa-mir-194-2, hsa-mir-196a-1, hsa-mir-196a-2, hsa-mir-199a-1, hsa-mir-199a-2, hsa-mir-19b-1, hsa-mir-19b-2, hsa-mir-218-1, hsa-mir-218-2, hsa-mir-24-1, hsa-mir-24-2, hsa-mir-26a-1, hsa-mir-26a-2, hsa-mir-29b-1, hsa-mir-29b-2, hsa-mir-30c-1, hsa-mir-30c-2, hsa-mir-3130-1, hsa-mir-3130-2, hsa-mir-3179-1, hsa-mir-3179-2, hsa-mir-3179-3, hsa-mir-320b-1,
hsa-mir-320b-2, hsa-mir-320c-1, hsa-mir-320c-2, hsa-mir-320d-1, hsa-mir-320d-2, hsa-mir-329-1, hsa-mir-329-2, hsa-mir-34a, hsa-mir-376a-1, hsa-mir-376a-2, hsa-mir-378d-1, hsa-mir-378d-2, hsa-mir-450a-1, hsa-mir-450a-2, hsa-mir-509-1, hsa-mir-509-2, hsa-mir-509-3, hsa-mir-512-1, hsa-mir-512-2, hsa-mir-513a-1, hsa-mir-513a-2, hsa-mir-514a-1, hsa-mir-514a-2, hsa-mir-514a-3, hsa-mir-515-1,
hsa-mir-515-2, hsa-mir-516a-1, hsa-mir-516a-2, hsa-mir-516b-1, hsa-mir-516b-2, hsa-mir-518a-1, hsa-mir-518a-2, hsa-mir-519a-1, hsa-mir-519a-2, hsa-mir-521-1, hsa-mir-521-2, hsa-mir-526a-1, hsa-mir-526a-2, hsa-mir-548a-1, hsa-mir-548a-2, hsa-mir-548a-3, hsa-mir-548d-1, hsa-mir-548d-2, hsa-mir-550a-1, hsa-mir-550a-2, hsa-mir-550a-3, hsa-mir-550b-1, hsa-mir-550b-2, hsa-mir-7-1, hsa-mir-7-2,
hsa-mir-7-3, hsa-mir-9-1, hsa-mir-9-2, hsa-mir-9-3, hsa-mir-92a-1, hsa-mir-92a-2, hsa-mir-941-1, hsa-mir-941-3, hsa-mir-941-4
